# SCRT2 (scratch family transcriptional repressor 2)

Organism: Homo sapiens
Source: ChEA3 tissue library, pancreas
Content: genes co-expressed with the factor in samples of this tissue

Co-expressed genes (300):
GSX2, SLIT1, CRB2, PAX3, POU3F3, SLC6A5, POU3F2, NCAN, SEMA5B, UNCX, NOVA2, POU3F4, HES5, RFX4, NEUROD4, CELSR2, FGFBP3, SOX3, PHF21B, CNTN2, DBX1, CLIP3, HOXD4, AC105052.1, HOXD3,
CACNA2D2, ST18, GTF2IP1, GNAO1, RP11-247I13.6, SETD5, STXBP1, MYT1, TDRP, SOX1, POU6F2, FAM167A, MSI1, BSN, CAMKV, SDK2, LHFPL7, RP11-986G18.3, TENM1, STMN4, FAM181A, CAMK2N1, VANGL2, SCN3B, FRMPD3,
GRIA3, DSCAM, CXXC4, RALGPS1, NFASC, KCND1, DPYSL5, GLI3, RP11-648L3.1, NLRP11, MSI2, GS1-531I17.2, ZNF516, ABI2, CDK5R2, LBX1, F7, ACNATP, GATAD2B, MTRNR2L5, NCAM1, RAB3B, CACNA1C, SOX5, RP11-393N4.1,
RP11-325K19.6, PIAS1, RP5-1121H13.1, CLCN6, GPRIN3, RP11-425D10.1, CTD-2010I16.1, KCNJ6, RP11-289A15.1, HECTD4, RP11-640N20.5, GABRB2, MYEF2, RP11-70K10.2, GSE1, PRR36, RP11-216N14.5, IFNWP4, RP11-463C14.1, EEF1B2P7, GNAI1, RPL39P29, NEFL, TRIM67, LRRTM2,
NHLH1, KIAA1958, PCLO, NEUROG1, NMNAT2, TMEM178B, SEPTIN3, CYCSP22, MASP2, NELL2, SCN8A, CYP2C8, KSR2, KIF5A, CALM2P2, CACNA1D, NAV1, RP11-1113L8.6, RP11-393I23.3, IQSEC3, FABP12, SHISA7, PTPRZ1, SYN1, VSTM2A,
PTCHD3P3, RP11-529H22.1, GCH1, AVPR1B, SLC6A4, AC006427.2, ATP8B5P, ILDR2, AC009336.19, SCAF4, CARTPT, PBX3, ARFGEF3, PGR, PSMD8P1, CNTFR, ELL2, RP11-51L5.4, CSRNP3, PDE3B, CCDC162P, NHLRC2, DAO, ATXN7, LRRC4,
CHST9, CREB3L2, OR5M3, GPR75, ARHGEF9, SCRT1, DNAI1, DOCK3, KCNC1, MPPED1, OR1D2, GRIK5, ADGRG2, MBD5, NDNF, HSPE1P12, FCF1P4, UPB1, DSCAML1, EPB41L3, SULT4A1, CDKN1C, VAMP2, RBM33, CTD-2339M3.1,
SETBP1, KRTAP19-8, HYDIN2, TAS2R7, SERPINA10, PLAG1, EP300, CFAP144P1, BCL9, CACNB2, HELZ, NRXN1, LMOD2, CELF3, TNFRSF13C, RNF150, OR6Q1, CBFA2T2, OR1E3, AP3B2, NHLH2, MAPK10, PAX6, RGS7, PCDHGB1,
PTH2R, GALNT13, BCOR, ATP1B2, LRCH2, HMGB3P32, APC, TNR, PDK3, KCND3, PCDHGB3, NPAS3, PTCH1, PHF2, MYO16, TSHZ1, CEP126, TSTD2, AC069063.2, ST8SIA3, HOXD1, RP11-125F14.2, RP11-573M3.3, NR2C2, ELAPOR1,
CELSR3, RASA4, LRRC4B, MAST1, RP11-713H12.2, ABLIM1, RAB3C, ZNF101P2, SDK1, RP11-12A20.11, ANK2, ARMCX4, XKR7, TNKS, XRN1, SLC29A4, USP9X, KLF7, IGSF10, MIA2, TLX3, SLC25A53, PCM1, CYP4V2, SRGAP3,
HS6ST3, ODAD4, UNC80, SLC8A2, AC131056.6, A1CF, AC226150.3, PLEKHA1, AC007237.2, RAB36, LONRF2, RP11-1324A7.2, CRMP1, RICTOR, AC002400.1, TMEM63C, ZNF618, BTBD18, UNC79, DNHD1, RP11-382A20.3, IKZF4, RPL7P17, GPR173, SALL1,
DACH1, WAC, PER3, GRIA2, TRPC6P1, NACAD, OTP, ARL2BPP5, IFNNP, RP11-411G7.2, FNDC5, NF1, CDON, BACE1, RP11-697H9.5, KLHL3, TMOD1, SYNGAP1, NSD3, GGA2, MTND5P14, RP11-834C11.7, PCDHA5, CAMK2N2, CACNA1A
